# tRNA export from nucleus

Organism: Danio rerio
Source: Gene Ontology annotations
Aspect: biological process
Evidence codes: IEA electronic annotation

The directed movement of tRNA from the nucleus to the cytoplasm.

Genes annotated directly (1):
- xpot (exportin, tRNA (nuclear export receptor for tRNAs)): involved in, IEA

Identifier: GO:0006409
Synonyms: tRNA export from cell nucleus; tRNA export out of nucleus; tRNA transport from nucleus to cytoplasm; tRNA-nucleus export
Parent terms: is a RNA export from nucleus; is a tRNA transport
Child terms with annotated genes: tRNA re-export from nucleus (1)
